WHITE MATTER HYPERINTENSITY VOLUME X HYPERTENSION INTERACTION (2DF)
Homo sapiens, Enrichr library GWAS Catalog 2025

Set type: genes mapped to variants associated with a trait
Resource: https://www.ebi.ac.uk/gwas

Genes (34):
PNPT1 MCL1 KLHL24 TBX18 HAAO ZNF385D FANK1 MS4A6A NID2 COL4A2 FOXL1 XKR6 RIBC2 NUMB SH3PXD2A TRIM65 PLEKHG1 RASL12 TNKS MN1 NBEAL1 CCDC88C TMEM212 DCAKD SALL1
TARBP1 CALCRL EPHB3 MAP3K1 EFEMP1 DCC LPAR1 ZNF107 RIT1
